Organism: Homo sapiens
Source: Enrichr library ARCHS4 IDG Coexp
Set type: genes whose expression correlates most with the named gene across public RNA-seq samples
Resource: http://amp.pharm.mssm.edu/archs4

Genes (299):
ABC7-42418200C9.1, AC002429.5, AC004386.4, AC006509.7, AC008686.1, AC073055.2, AC083899.1, AC091493.1, ADRB1, AFMID, AHDC1, AKAIN1, AL513523.1, AL513523.2, ALG14, APOBEC3D, ARHGEF26, ARID3A, ARIH1, ARL10, ASPRV1, ATAD3C, BCDIN3D, BMPR1B, BPNT1,
BTBD7P1, BTN3A2, C10orf67, CACNA1A, CACNG2, CADM1, CAMK2B, CCNI2, CD47, CDKL1, CELF4, CELF5, CEP104, CEP43, CNKSR2, CNNM2, CNR2, COMMD4, CPEB1, CRIPT, CSF2RA, CTD-2062F14.2, CTD-2299E8.1, CTD-2521M24.4, CTSLP2,
CYCSP35, DAW1, DCUN1D3, DNAJB5P1, DNASE1, DNMT3A, DPP6, DPPA4, EEF1A1P31, EFR3B, ELOC, EMX2, ERCC4, EYA1, FADS3, FAM124A, FAM184B, FAM204A, FBXL17, FCHO2, FGF18, FGF8, FKBP9P1, FMR1, FOXP1,
GABBR2, GBP1P1, GCM1, GDPGP1, GFOD1, GJD2, GLMN, GMFB, GNG4, GPLD1, GPM6A, GPR35, GRM3, GTF2H5, GTF2IP13, HEPACAM, HMGN1P14, HNRNPA1P54, HNRNPA3P13, HS3ST1, HTATSF1P1, IBA57, IL5RA, IRF2BPL, KCNJ2,
KCNJ3, KDM5A, KIAA1210, KLLN, KRABD1, KSR2, LARP7, LCMT2, LIN52, LIPH, LLNLF-187D8.1, LMOD3, LPIN3, LRRC37A, LRRC69, LRTM1, LTO1, LYPD4, MACC1, MAFF, MARCKS, MARCKSL1P2, MARVELD2, MARVELD3, ME2,
MEMO1, METTL2A, MIX23, MIXL1, MLLT3, MMACHC, MOGAT3, MRPS23, MS4A2, MTHFD2P1, MTND4P24, MYO10, MYO3B, MYO9A, NAALADL2, NABP1, NBEA, NCALD, NCAPD3, NEDD4L, NEGR1, NEK8, NEUROD2, NIFKP4, NOG,
NOVA2, NPFFR1, NTNG1, NUBPL, OBSCN-AS1, OSBPL6, PCDHA5, PCDHB1, PCDHGA6, PCNX2, PDE11A, PDGFA, PDZD7, PGBD4, PHC3, PIAS2, PITX1, PLAG1, PLD5, PLEKHA3, POU2F3, PPARA, PPIL3, PPIL6, PPM1K,
PPM1N, PRRG3, PTGIR, RAB12, RAD52, RAD54L2, RBM22P2, RFTN2, RHD, RIC3, RIC8B, RNASEH2B, RNF122, RNF150, RP11-10O17.1, RP11-111M22.2, RP11-113I24.1, RP11-154D6.2, RP11-179A10.2, RP11-229P13.2, RP11-24B13.2, RP11-290O12.1, RP11-324H7.1, RP11-334E6.2, RP11-350G24.2,
RP11-354K4.1, RP11-358L22.2, RP11-43P5.1, RP11-473P24.2, RP11-484L7.1, RP11-486M3.3, RP11-551L14.4, RP11-617J18.1, RP11-628J14.1, RP11-694O4.1, RP11-7F17.1, RP11-820K3.2, RP11-93O17.2, RP3-455H14.1, RP4-569D19.5, RP4-673D20.6, RP5-928E24.4, RPGRIP1, RPL26L1, RPL9P3, RPS2P45, RPS3AP46, RPS6KA6, RPSAP48, RSKR,
RSRC1, SCAND2P, SCLY, SCUBE1, SDC3, SENP2, SEZ6, SFI1, SFT2D3, SHOX, SLC25A48, SLC2A4, SLC5A2, SLC60A2P1, SLIRP, SLITRK2, SLITRK4, SLITRK5, SNX22, SPATA17, SPATA4, SRGAP1, SSH1, STK33P1, SULT1A1,
SUMO4, SUZ12P1, SYCP3, SYT12, TAS2R31, TFAP4, THSD7B, TIAL1, TIMM50, TMA7, TNFSF13B, TOGARAM1, TRIM41, TRIM72, TRIML2, TSLIG1, TTC28, TTC39C, TTC7B, UBTFL11, UBTFL9, UQCR10, USP27X, USP8, VDAC1P8,
VRK3, WDR41, WIPF3, WNT3, Z97634.3, ZC2HC1C, ZC3H8, ZNF233, ZNF26, ZNF268, ZNF302, ZNF320, ZNF333, ZNF414, ZNF431, ZNF527, ZNF578, ZNF66, ZNF688, ZNF70, ZNF766, ZNG1E, ZNHIT1, ZSWIM1

Gene set: GPR85 IDG GPCR ARCHS4 coexpression
